# abnormal coronary sinus morphology

Organism: Mus musculus
Source: Mouse Genome Informatics, Mammalian Phenotype annotations of single-gene genotypes

any structural anomaly of the short trunk that recieves most of the cardiac veins carrying the blood from the myocardium and delivers it to the right atrium, with the sinoatrial connection occurring between the inferior vena cava and the atrioventricular orifice

Genes whose perturbation gives this phenotype (3):
- Ift88 (intraflagellar transport 88): Ift88<cbbs>/Ift88<cbbs> PMID:19036983
- Mgrn1 (mahogunin, ring finger 1): Mgrn1<md-nc>/Mgrn1<md-nc> PMID:17075880; Mgrn1<md-2J>/Mgrn1<md-2J> PMID:17075880
- Setd5 (SET domain containing 5): Setd5<tm1a(EUCOMM)Wtsi>/Setd5<+>

Further genes annotated to more specific terms (15):
Actn4 Anks6 Atp11a Cmip Cog6 Coro1c Megf8 Pitx2 Plxnd1 Prmt7 Rpgrip1l Slc5a7 Syt1 Traf6 Zmynd11

Identifier: MP:0010436
Synonyms: abnormal sinus coronarius morphology
Parent terms: is a abnormal coronary vessel morphology
Child terms with annotated genes: absent coronary sinus (2); abnormal coronary sinus connection (13)
